SLC25A32
Homo sapiens, miEAA, miRTarBase mature

microRNAs (62):
hsa-miR-194-5p, hsa-miR-92a-3p, hsa-miR-668-3p, hsa-miR-6851-5p, hsa-miR-7113-3p, hsa-miR-6858-3p, hsa-miR-4795-3p, hsa-let-7b-5p, hsa-miR-4768-3p, hsa-miR-483-3p, hsa-miR-6880-5p, hsa-miR-4691-5p, hsa-miR-1236-3p, hsa-miR-578, hsa-miR-6516-5p, hsa-miR-4676-5p, hsa-miR-141-5p, hsa-miR-6835-3p, hsa-miR-377-5p, hsa-miR-132-3p, hsa-miR-6499-3p, hsa-miR-363-3p, hsa-miR-6134, hsa-miR-3160-3p, hsa-miR-6799-5p,
hsa-miR-9-3p, hsa-miR-92b-3p, hsa-miR-6792-3p, hsa-miR-455-3p, hsa-miR-4422, hsa-miR-3689d, hsa-miR-32-5p, hsa-miR-1247-3p, hsa-miR-4287, hsa-miR-4753-3p, hsa-miR-339-5p, hsa-miR-4685-3p, hsa-miR-25-3p, hsa-miR-16-5p, hsa-miR-6833-3p, hsa-miR-4713-5p, hsa-miR-6867-3p, hsa-miR-6515-3p, hsa-miR-629-3p, hsa-miR-3137, hsa-miR-7847-3p, hsa-miR-4469, hsa-miR-98-5p, hsa-miR-367-3p, hsa-miR-4775,
hsa-miR-590-3p, hsa-miR-212-3p, hsa-miR-6809-3p, hsa-miR-6086, hsa-miR-558, hsa-miR-4722-5p, hsa-miR-501-5p, hsa-miR-5681b, hsa-miR-4704-3p, hsa-miR-4487, hsa-miR-575, hsa-miR-4768-5p
